Organism: Homo sapiens
Source: Enrichr library DSigDB
Set type: genes related to a drug: targets, kinase assay hits, perturbation signatures and literature links
Resource: http://tanlab.ucdenver.edu/DSigDB/DSigDBv1.0/

Genes (25):
CCND1 CCND2 CDKN1A CYCS CYP19A1 CYP3A4 CYP51A1 DKK1 DRD2 EIF4EBP1 FGF22 FSHB LHB LIF LIFR MKI67 MMP2 MMP9 MTOR MYC PGR RB1 RPS6 SLC22A2 TERT

Set: letrozole CTD 00002692
